vascular endothelial growth factor receptor signaling pathway
Drosophila melanogaster, Gene Ontology annotations

The series of molecular signals initiated by a ligand binding to a vascular endothelial growth factor receptor (VEGFR) on the surface of the target cell, and ending with the regulation of a downstream cellular process, e.g. transcription.

Identifier: GO:0048010
Synonyms: VEGF receptor signaling pathway; VEGF receptor signalling pathway; VEGFR signaling pathway
Parent terms: is a cell surface receptor protein tyrosine kinase signaling pathway
Aspect: biological process
Evidence codes: IDA direct assay; IGI genetic interaction; IMP mutant phenotype; ISS sequence or structural similarity

Genes annotated directly (33):
- Akt (Akt kinase): involved in, IDA PMID:18000865; IGI with Raf PMID:19216764; IMP PMID:25749252; IGI with Pvr PMID:34751396
- aop (anterior open): involved in, IDA PMID:16014514
- bsk (basket): involved in, IDA PMID:15457211
- Cdc42 (Cell division cycle 42): involved in, IGI with Rac1, Pvr PMID:15457211
- Ced-12 (Ced-12): involved in, IMP PMID:15457211
- Crk (Crk oncogene): involved in, IMP PMID:15457211
- drk (downstream of receptor kinase): involved in, IMP (part of positive regulation of cell size) PMID:19216764; IDA PMID:23878397
- Dsor1 (Downstream of raf1): involved in, IMP PMID:21297578; IDA PMID:25130174; IMP PMID:25749252
- hep (hemipterous): involved in, IGI with Pvr PMID:15457211
- ksr (kinase suppressor of ras): involved in, IMP (part of positive regulation of cell size) PMID:19216764
- lic (licorne): involved in, IGI with Pvr PMID:34751396
- Lnk (Lnk): involved in, IMP PMID:23878397
- mask (multiple ankyrin repeats single KH domain): involved in, IGI with Pvr PMID:34751396
- mbc (myoblast city): involved in, IMP PMID:11595182; IMP PMID:15457211
- mTor (mechanistic Target of rapamycin): involved in, IMP PMID:23878397
- Pi3K92E (Phosphatidylinositol 3-kinase 92E): involved in, IGI with Raf PMID:19216764; IGI with Pvr PMID:30327326
- Pvf1 (PDGF- and VEGF-related factor 1): involved in, IDA PMID:11595182; IGI with Pvf2, Pvf3 PMID:11955438; IMP PMID:15602694; IMP PMID:21297578; 4 more
- Pvf2 (PDGF- and VEGF-related factor 2): involved in, IGI with Pvf3, Pvf1 PMID:11955438; IMP (part of positive regulation of cell size) PMID:19216764; IMP PMID:21297578; IDA PMID:25130174; 1 more
- Pvf3 (PDGF- and VEGF-related factor 3): involved in, IGI with Pvf1, Pvf2 PMID:11955438; IMP (part of positive regulation of cell size) PMID:19216764; IMP PMID:21297578; IGI with Pvf1, Pvf2, Pvr PMID:30327326; 1 more
- Pvr (PDGF- and VEGF-receptor related): involved in, IDA PMID:11595182; IMP PMID:11955438; IGI with Ras85D PMID:15239955; IGI with Rac1, Cdc42 PMID:15457211; 10 more
- PVRAP (PVR adaptor protein): involved in, IMP PMID:23878397
- Rac1 (Rac1): involved in, IMP PMID:11595182; IGI with Cdc42, Pvr PMID:15457211
- Raf (Raf oncogene): involved in, IGI with Akt, Pi3K92E PMID:19216764
- Ras85D (Ras oncogene at 85D): involved in, IGI with Pvr PMID:11955438; IGI with Pvr PMID:15239955; IMP (part of positive regulation of cell size) PMID:19216764; IMP PMID:21297578; 2 more
- Rheb (Ras homolog enriched in brain): involved in, IGI with PRAS40 PMID:23878397
- rl (rolled): involved in, IDA PMID:11595182; IDA PMID:11955438; IDA PMID:15457211; IDA PMID:18000865; 5 more
- S6k (Ribosomal protein S6 kinase): involved in, IDA PMID:23878397; IMP PMID:25749252
- Shc (SHC-adaptor protein): involved in, IMP PMID:23878397
- slpr (slipper): involved in, IGI with Pvr PMID:15457211
- Socs16D (Suppressor of Cytokine Signaling at 16D): involved in, IMP PMID:23878397
- Sos (Son of sevenless): involved in, IMP (part of positive regulation of cell size) PMID:19216764
- Thor (thor): involved in, IDA PMID:23878397
- Vav (Vav guanine nucleotide exchange factor): involved in, IDA PMID:23525006
